Organism: Homo sapiens
Source: ChEA3 tissue library, adipose
Content: genes co-expressed with the factor in samples of this tissue

Co-expressed genes (300):
GATM, KRTCAP3, SPINT1, OLFM4, TMEM125, PTF1A, PDIA2, SERPINI2, GLS2, CPA1, CPA2, GNMT, AMY2A, CUZD1, SERPINA4, CELA3A, CTRB1, REG1B, REG3G, INS, REG1A, PNLIPRP2, PRSS1, CTRB2, PNLIP,
CELA3B, GP2, CLPS, PLA2G1B, SYCN, PRSS2, REG1CP, PRSS3P2, AQP12B, SPINK1, AQP12A, CEL, CPB1, CELA2B, GCG, SLC39A5, SST, CELA2A, AQP8, KLK1, RP11-331F4.4, AKR7A3, PNLIPRP1, GUCA1C, BHLHA15,
CLDN10, RBPJL, IL22RA1, CTRC, CELP, PRSS3P5, GJB1, PPY, ALDOB, FOXA3, LEFTY1, KIF12, HPN, KIRREL2, GOLT1A, CFTR, TMEM52, G6PC2, VTCN1, TMPRSS2, GSTA2, FGL1, FAAH2, IAPP, CD24,
OVOL2, NR0B2, BICDL2, SLC30A2, SERPINA3, SPSB4, MFSD6L, MNX1, KCNK16, CASR, BSPRY, PRR15L, AMBP, CTRL, CHGA, EPO, ALB, CLDN4, SFRP5, PRSS3P1, DPEP1, UNC5CL, AC068831.17, CLDN3, EPCAM,
RAP1GAP, RORC, TRPV6, CRYBA2, HGD, CLDN7, LLGL2, FAM3B, CRB3, CFC1, RP11-569D9.5, RP11-407N17.3, ELMO3, ARHGDIG, RP11-709P2.1, SCGB2A1, TACSTD2, GC, CAMSAP3, TRIM50, BRSK2, KDF1, LARGE2, RP11-468N14.5, AP1M2,
ERO1B, KCNJ16, TECPR1, CHRM3, ERICH5, PRSS8, PROM1, SERPINB1, SLC43A1, SERPINA6, MYLK2, RHOV, FXYD2, PRSS16, PAIP2B, ITIH4, ELF3, TMED11P, CBLC, SLC35F3, RP11-680E19.2, CDX2, SMIM22, RAB25, SHISAL2B,
NPHS1, IMPA2, ABCC8, SLC30A8, FGFR3, PRODH2, TM4SF4, ANKRD22, AC243734.1, REG4, NPM2, TMED6, NRTN, WNK2, HABP2, REG3A, PGGHG, KCNJ11, SCML2P1, SHC2, CTNND2, ERP27, LSR, RP11-407P18.1, HNF4G,
GRB7, TPRN, RBP1, F11, COMTD1, LAD1, SYT6, MAT1A, HEPACAM2, NEURL3, HEYL, PKHD1, SERPINA5, NKX6-1, TTR, CHMP4C, SCTR, KIF1A, ENTREP2, P2RX1, RP11-206P5.2, HNF1A, EGF, DERL3, KSR1,
RNF186, PDX1, ELAPOR1, TMC4, PCP2, GGT6, RFX6, ESRP1, C1orf210, KRT8, CDH1, ESRP2, FA2H, DEFB1, UGT2B15, ENKD1, PCSK1N, EDN3, BEX5, HTR3A, TMEM163, VGF, FAM174B, CNKSR1, CRACR2B,
C10orf120, ANO9, PDCD4, ZNF98, SDHDP1, HID1, GPRIN2, GATA4, CAMK2N2, CHGB, TBC1D30, XBP1, CLDN9, ARSL, RP11-420K14.2, SLC44A3, SDCBP2, TPST2, NHSL3, PGBD5, TMEM70, SYBU, RBBP8NL, C1orf116, CDC50B,
CCDC187, BNIP5, PRSS22, SPTBN2, CCNO, EHF, RASSF7, CCDC110, RP5-1187M17.10, RHOXF1P3, CIROZ, MT1H, ACY3, NRG4, RP11-40A7.2, ANXA4, GPRC5C, KCNK5, SPINT2, SYTL1, MT1G, SUSD4, TC2N, RHOXF1P1, ST14,
CHDH, MAP7, TNK1, CERS4, CELF3, FOXA2, CXCL17, SOWAHB, FXYD3, A1CF, RIPK4, CYS1, SLC4A4, SLC44A4, ZNF710, ILDR1, RTN4R, RP4-809F18.1, STXBP2, HOOK1, SLC38A8, UGT2A3, CYB561, GCGR, PAK6

Transcription factor: INSM1 (INSM transcriptional repressor 1)
